GO term: catalytic activity, acting on a protein
Species: Dictyostelium discoideum
Database: Gene Ontology annotations
Description: Catalytic activity that acts to modify a protein.
Identifier: GO:0140096
Parent terms: is a catalytic activity
Child terms with annotated genes: peptidyl-prolyl cis-trans isomerase activity (28); protein disulfide isomerase activity (10); ADP-ribosylarginine-[protein] hydrolase activity (1); arginyl-tRNA--protein transferase activity (1); biotin--[biotin carboxyl-carrier protein] ligase activity (3); dihydrolipoyllysine-residue succinyltransferase activity (1); dolichyl-phosphate-mannose-protein mannosyltransferase activity (2); holocytochrome-c synthase activity (1); polypeptide N-acetylgalactosaminyltransferase activity (1); protein kinase activity (292); phosphoprotein phosphatase activity (75); dihydrolipoyllysine-residue acetyltransferase activity (1); tubulin-tyrosine ligase activity (1); peptide-methionine (S)-S-oxide reductase activity (1); peptidase activity (227); protein methyltransferase activity (68); protein prenyltransferase activity (6); palmitoyl-(protein) hydrolase activity (5); microtubule severing ATPase activity (2); ubiquitin-like modifier activating enzyme activity (10); protein-disulfide reductase activity (16); glutaminyl-peptide cyclotransferase activity (1); lipoate-protein ligase activity (1); deoxyhypusine monooxygenase activity (2); protein-cysteine S-acyltransferase activity (15); protein-phosphatidylethanolamide deconjugating activity (3); ubiquitin-like protein transferase activity (161); protein xylosyltransferase activity (3); peptidyl-proline dioxygenase activity (1); protein lysine deacetylase activity (8); peptide-methionine (R)-S-oxide reductase activity (1); lipoyl(octanoyl) transferase activity (1); Skp1-protein-hydroxyproline N-acetylglucosaminyltransferase activity (1); protein-malonyllysine demalonylase activity (1); protein adenylylhydrolase activity (1); peptide-O-fucosyltransferase activity (1); protein-glucosylgalactosylhydroxylysine glucosidase activity (1); protein methylesterase activity (1); microtubule plus end polymerase activity (2); protein-glycine ligase activity (1); protein O-acetylglucosaminyltransferase activity (1); catalytic activity, acting on a glycoprotein (8); protein N-acyltransferase activity (67); protein demethylase activity (2); ATP-dependent histone chaperone activity (1); histone modifying activity (102); RNA polymerase II CTD heptapeptide repeat modifying activity (10); NAD-dependent protein lysine deacylase activity (5); NAD+-protein mono-ADP-ribosyltransferase activity (6)
Aspect: molecular function
Further genes annotated only to more specific terms: 1025
Evidence codes: IEA electronic annotation

Genes annotated directly: enables, IEA (5):
ctsB, DDB_G0274899, rad6, DDB_G0280091, DDB_G0271726
